# Xeroderma pigmentosum

Organism: Homo sapiens
Source: Orphanet rare diseases and associated genes

Xeroderma pigmentosum (XP) is a rare genodermatosis characterized by extreme sensitivity to ultraviolet (UV)-induced changes in the skin and eyes, and multiple skin cancers. It is subdivided into 8 complementation groups, according to the affected gene: classical XP (XPA to XPG) and XP variant (XPV).

Associated genes (7):
- DDB2 (damage specific DNA binding protein 2): disease-causing germline mutation(s), PMID:20301571
- ERCC2 (ERCC excision repair 2, TFIIH core complex helicase subunit): disease-causing germline mutation(s), PMID:20301571
- ERCC3 (ERCC excision repair 3, TFIIH core complex helicase subunit): disease-causing germline mutation(s), PMID:20301571
- ERCC4 (ERCC excision repair 4, endonuclease catalytic subunit): disease-causing germline mutation(s), PMID:20301571
- ERCC5 (ERCC excision repair 5, endonuclease): disease-causing germline mutation(s), PMID:20301571
- XPA (XPA, DNA damage recognition and repair factor): disease-causing germline mutation(s), PMID:20301571
- XPC (XPC complex subunit, DNA damage recognition and repair factor): disease-causing germline mutation(s), PMID:20301571

Identifier: ORPHA:910
Parent terms: is a Secondary ectropion; is a Rare disorder with entropion; is a Rare developmental defect with skin/mucosae involvement; is a Progeroid syndrome; is a Genetic photodermatosis; is a Autosomal recessive cerebellar ataxia due to a DNA repair defect; is a Rare syndromic intellectual disability without multiple congenital anomalies/dysmorphic syndrome; is a Rare genetic disorder with entropion; is a Syndromic genetic cataract; is a Polymalformative genetic syndrome with increased risk of developing cancer; is a Genetic progeroid syndrome; is a Rare photodermatosis; is a Syndromic cataract
